Activated B cell, Peripheral blood
Homo sapiens, CellMarker 2.0

Cell Ontology: CL:0000236
Papers: Cell surface antigen CD5 is a marker for activated human B cells. European journal of immunology 1989 (PMID 2474446) | Transgelin-2 is upregulated on activated B-cells and expressed in hyperplastic follicles in lupus erythematosus patients. PloS one 2017 (PMID 28910360) | Mapping systemic lupus erythematosus heterogeneity at the single-cell level. Nature immunology 2020 (PMID 32747814)
Tissue: Peripheral blood
Condition: normal

Marker genes (3):
- CD5 (CD5 molecule): experiment (PMID 2474446)
- CD69 (CD69 molecule): experiment (PMID 32747814)
- TAGLN2 (transgelin 2): experiment (PMID 28910360)
